ossifying fibroma
Mus musculus, Alliance of Genome Resources disease annotations

A bone benign neoplasm that is located in the mouth and results in an overgrowth of gingival tissue due to irritation or trauma.

Identifier: DOID:180
Synonyms: fibro-osteoma; OSSIFYING FIBROMA OF THE JAW; Ossifying Fibromas
Parent terms: is a fibroma; is a bone benign neoplasm; is a Bone Tissue Neoplasms
Evidence codes: TAS traceable author statement

Associated genes (1):
- Men1 (multiple endocrine neoplasia 1): implicated, TAS (Men1<tm1.2Zqw>) PMID:28991228
